Organism: Mus musculus
Source: Enrichr library MGI Mammalian Phenotype 2017
Set type: genes associated with a phenotype

Genes (29):
- Krt17 (keratin 17)
- Pdpn (podoplanin)
- St14 (suppression of tumorigenicity 14 (colon carcinoma))
- Abcb6 (ATP-binding cassette, sub-family B member 6)
- Chuk (conserved helix-loop-helix ubiquitous kinase)
- Dsg4 (desmoglein 4)
- Lef1 (lymphoid enhancer binding factor 1)
- Gsto2 (glutathione S-transferase omega 2)
- Eda (ectodysplasin-A)
- Ripk3 (receptor-interacting serine-threonine kinase 3)
- Ednra (endothelin receptor type A)
- Sp6 (trans-acting transcription factor 6)
- Ripk4 (receptor-interacting serine-threonine kinase 4)
- Gosr2 (golgi SNAP receptor complex member 2)
- Egfr (epidermal growth factor receptor)
- Trps1 (transcriptional repressor GATA binding 1)
- Scnn1b (sodium channel, nonvoltage-gated 1 beta)
- CTSV
- Atp2b1 (ATPase, Ca++ transporting, plasma membrane 1)
- Foxn1 (forkhead box N1)
- Atp7a (ATPase, copper transporting, alpha polypeptide)
- Rel (Rel proto-oncogene, NFKB subunit)
- Barx2 (BarH-like homeobox 2)
- Irf6 (interferon regulatory factor 6)
- Hoxc13 (homeobox C13)
- Foxi3 (forkhead box I3)
- Crb2 (crumbs family member 2)
- Prss8 (serine protease 8 (prostasin))
- Inhba (inhibin beta-A)

Gene set: MP:0001284 absent vibrissae
